# metanephros (part 5 of 13)

Organism: Mus musculus
Source: Alliance of Genome Resources curated wild-type expression
Aspect: anatomical structure
Further genes annotated only to more specific terms: 915

Genes expressed here, continued:
- Fbxo5: (TS28, RT-PCR) PMID:16456547
- Fbxo6: (TS28, northern) PMID:12939278
- Fbxw7as1 (F-box and WD-40 domain protein 7 antisense transcript 1): (TS28, northern) PMID:16293765; (TS28, western) PMID:16293765
- Fbxw8: (TS28, western) PMID:17998335
- Fbxw9: (TS28, knock-in reporter) PMID:24194600
- Fcgbp: (TS28, knock-in reporter) PMID:24194600
- Fcgr2b: (TS28, RT-PCR) PMID:31202927
- Fdft1: (TS22, RNA in situ) PMID:14681479
- Fdps: (TS23, RNA in situ) PMID:21267068; (TS22, RNA in situ) PMID:14681479
- Fdxacb1 (ferredoxin-fold anticodon binding domain containing 1): (TS28, knock-in reporter) PMID:24194600
- Fem1a: (TS28, northern) PMID:9828124
- Fem1b: (TS28, northern) PMID:9828124
- Fen1: (TS28, RT-PCR) PMID:15967598
- Fermt1 (fermitin family member 1): (TS28, RT-PCR) PMID:16876785; (TS28, northern) PMID:16876785
- Fermt2 (fermitin family member 2): (TS28, northern) PMID:16876785; (TS28, RT-PCR) PMID:16876785; 1 more
- Fermt3: (TS28, RT-PCR) PMID:16876785; (TS28, western) PMID:16876785; 1 more
- Fetub: (TS23, RT-PCR) PMID:30189195; (TS25, western) PMID:30189195; 5 more
- Ffar3: (TS28, RT-PCR) PMID:21518883
- Fgb: (TS28, knock-in reporter) PMID:24194600
- Fgd1: (TS28, northern) PMID:10721717; (TS28, RT-PCR); 1 more
- Fgd5: (TS28, RT-PCR) PMID:22328776
- Fgf1: (TS22, RNA in situ) PMID:14681479; (TS26, RNA in situ); 1 more
- Fgf10: (TS22, RT-PCR) PMID:21518438; (TS22, RNA in situ) PMID:16123981; 2 more
- Fgf11: (TS26, RNA in situ) PMID:10644718
- Fgf12: (TS22, RNA in situ) PMID:14681479
- Fgf13: (TS22, RNA in situ) PMID:14681479; (TS22, RNA in situ) PMID:16123981
- Fgf14 (fibroblast growth factor 14): (TS22, RNA in situ) PMID:17953485; (TS22, RNA in situ) PMID:14681479
- Fgf15: (TS23, RNA in situ); (TS20, RNA in situ)
- Fgf18: (TS28, northern) PMID:9742123; (TS22, RNA in situ) PMID:14681479
- Fgf2: (TS26, RT-PCR) PMID:20843830; (TS28, northern) PMID:9461194
- Fgf20: (TS23, RNA in situ)
- Fgf21: (TS28, RT-PCR) PMID:28336912
- Fgf4: (TS28, northern) PMID:9461194
- Fgf5: (TS28, northern) PMID:9461194; (TS22, RNA in situ) PMID:14681479
- Fgf7: (TS22, RNA in situ) PMID:14681479; (TS22, RT-PCR) PMID:24440154; 1 more
- Fgf8: (TS20, RNA in situ) PMID:11960706; (TS26, RT-PCR) PMID:22432025; 7 more
- Fgf9: (TS28, knock-in reporter) PMID:24194600; (TS22, RNA in situ) PMID:14681479; 2 more
- Fgfbp1: (TS28, RNA in situ)
- Fgfr1: (TS28, northern) PMID:8382556; (TS26, RT-PCR) PMID:28794403; 10 more
- Fgfr2 (fibroblast growth factor receptor 2): (TS23, northern) PMID:24026051; (TS28, northern) PMID:8382556; 7 more
- Fgfr3: (TS22, RT-PCR) PMID:21518438; (TS23, RNA in situ) PMID:24026051; 7 more
- Fgfr4: (TS28, northern) PMID:1723680; (TS28, northern) PMID:9771645; 10 more
- Fgfrl1: (TS19, RT-PCR) PMID:22432025; (TS24, northern) PMID:24026051; 12 more
- Fggy: (TS26, RNA in situ); (TS28, RNA in situ)
- Fgr: (TS28, RT-PCR) PMID:23616926; (TS21, RT-PCR) PMID:23616926; 1 more
- Fh1: (TS22, RNA in situ) PMID:17626619; (TS22, RNA in situ) PMID:14681479; 1 more
- Fhit: (TS28, western) PMID:16864578
- Fhl1: (TS28, northern) PMID:10906474; (TS22, RNA in situ) PMID:14681479
- Fhl2: (TS23, RNA in situ); (TS28, western) PMID:23341242
- Fhl3: (TS28, northern) PMID:10906474
- Fhod1: (TS28, RNA in situ); (TS26, RNA in situ); 1 more
- Fhod3: (TS28, RT-PCR) PMID:26272686; (TS28, RT-PCR) PMID:36627242; 1 more
- Fibin: (TS28, RT-PCR) PMID:21615908
- Ficd: (TS28, knock-in reporter) PMID:24194600
- Fitm1 (fat storage-inducing transmembrane protein 1): (TS28, RT-PCR) PMID:11345588
- Fitm2: (TS28, knock-in reporter) PMID:24194600
- Fjx1: (TS28, knock-in reporter) PMID:24194600; (TS22, RNA in situ) PMID:16059920; 1 more
- Fkbp10: (TS22, northern) PMID:11071917; (TS28, northern) PMID:11071917
- Fkbp15: (TS26, western) PMID:16756961
- Fkbp3: (TS22, RNA in situ) PMID:14681479; (TS28, northern) PMID:15908283
- Fkbp5: (TS28, RT-PCR); (TS28, knock-in reporter) PMID:24194600
- Fkbp6: (TS28, knock-in reporter) PMID:24194600
- Fkbp7: (TS28, northern) PMID:9806833
- Fkbp8: (TS28, western) PMID:25077969
- Fkbp9: (TS28, northern) PMID:10524204
- Fkbpl: (TS28, RT-PCR) PMID:25767277; (TS28, knock-in reporter) PMID:24194600
- Fktn: (TS28, northern) PMID:12408965; (TS20, RNA in situ); 1 more
- Flcn: (TS28, northern) PMID:19843504; (TS28, RT-PCR) PMID:19843504; 3 more
- Fli1: (TS22, RNA in situ) PMID:12466854
- Flii: (TS28, knock-in reporter) PMID:24194600
- Flna: (TS27, western) PMID:28175289
- Flnb: (TS27, western) PMID:28175289; (TS28, knock-in reporter) PMID:24194600
- Flot1: (TS22, RNA in situ) PMID:14681479
- Flrt1: (TS28, northern) PMID:16872596
- Flrt2: (TS28, northern) PMID:16872596
- Flrt3: (TS23, RNA in situ) PMID:21267068; (TS28, northern) PMID:16872596
- Flt1: (TS28, RT-PCR); (TS28, RT-PCR) PMID:29925004; 2 more
- Flt3: (TS28, northern) PMID:1648448
- Flt3l: (TS28, northern) PMID:8145851; (TS28, northern) PMID:8765501
- Flt4: (TS28, northern) PMID:9012504; (TS23, immunohistochemistry) PMID:31808745
- Flvcr1: (TS28, RT-PCR) PMID:23187127
- Flywch1: (TS28, knock-in reporter) PMID:24194600
- Fmc1: (TS28, knock-in reporter) PMID:24194600
- Fmn1: (TS28, RT-PCR) PMID:26272686; (TS28, northern) PMID:2392150; 6 more
- Fmnl1: (TS28, northern) PMID:10958683; (TS28, RT-PCR) PMID:26272686
- Fmnl3: (TS28, knock-in reporter) PMID:24194600
- Fmo2 (flavin containing monooxygenase 2): (TS28, RNA in situ); (TS22, RNA in situ) PMID:14681479; 1 more
- Fmr1: (TS28, RT-PCR) PMID:19362146; (TS28, northern) PMID:19362146
- Fn1: (TS20, immunohistochemistry) PMID:2440899; (TS20, immunohistochemistry) PMID:8937746; 4 more
- Fndc3b: (TS28, knock-in reporter) PMID:24194600
- Fndc4 (fibronectin type III domain containing 4): (TS28, knock-in reporter) PMID:24194600; (TS28, northern) PMID:12384288
- Fndc5: (TS28, northern) PMID:12112469; (TS28, northern) PMID:12384288
- Fndc7: (TS28, knock-in reporter) PMID:24194600
- Fnta: (TS28, knock-in reporter) PMID:24194600; (TS28, RT-PCR)
- Folh1: (TS28, knock-in reporter) PMID:24194600
- Folr1 (folate receptor alpha): (TS28, RNA in situ); (TS28, immunohistochemistry) PMID:29034232; 7 more
- Folr2: (TS28, RT-PCR) PMID:23904512
- Fos: (TS28, RT-PCR)
- Fosl2: (TS28, RT-PCR) PMID:7700631; (TS20, RNA in situ) PMID:7700631; 4 more
- Foxa1: (TS22, RNA in situ) PMID:14681479; (TS28, immunohistochemistry) PMID:15567715; 1 more
- Foxc1: (TS27, northern) PMID:8798505; (TS28, northern) PMID:8798505; 3 more
- Foxc2: (TS22, RNA in situ) PMID:14681479; (TS23, RNA in situ) PMID:21267068; 1 more
- Foxd1: (TS19, RNA in situ) PMID:11507767; (TS26, RT-PCR) PMID:20843830; 5 more
- Foxd2: (TS23, RNA in situ) PMID:21267068; (TS22, RNA in situ) PMID:14681479
- Foxd3: (TS21, RNA in situ) PMID:41155247; (TS20, RNA in situ) PMID:41155247
- Foxf1: (TS28, RT-PCR) PMID:19020777
- Foxi1: (TS27, RT-PCR) PMID:16177003; (TS23, RNA in situ); 7 more
- Foxi2: (TS23, RNA in situ); (TS26, RNA in situ) PMID:16289364
- Foxj1: (TS28, RT-PCR) PMID:27965440; (TS28, RT-PCR) PMID:28666954; 4 more
- Foxj2 (forkhead box J2): (TS28, northern) PMID:11025217
- Foxk1: (TS28, RT-PCR) PMID:9271401
- Foxl1: (TS28, RNase protection) PMID:7689224; (TS22, RNA in situ) PMID:14681479
- Foxm1: (TS22, northern) PMID:9108152; (TS23, immunohistochemistry) PMID:21270518; 2 more
- Foxn3: (TS28, RT-PCR) PMID:20691664
- Foxo1: (TS28, northern) PMID:10880363; (TS28, knock-in reporter) PMID:24194600
- Foxo3: (TS22, RNA in situ) PMID:14681479; (TS28, knock-in reporter) PMID:24194600; 1 more
- Foxo4: (TS28, northern) PMID:10880363
- Foxp1: (TS28, knock-in reporter) PMID:24194600; (TS28, northern) PMID:11358962
- Foxp2: (TS28, northern) PMID:11358962; (TS21, RNA in situ); 3 more
- Foxp4: (TS28, northern) PMID:12818433; (TS28, northern) PMID:14516685
- Foxs1: (TS24, RT-PCR) PMID:18288644; (TS28, RNase protection) PMID:7689224
- Fpgs: (TS22, RNA in situ) PMID:14681479; (TS28, RT-PCR)
- Fras1: (TS28, RT-PCR) PMID:17462874; (TS23, immunohistochemistry) PMID:17251066; 4 more
- Frat2: (TS22, RNA in situ) PMID:14681479; (TS23, RNA in situ) PMID:21267068
- Frem1: (TS20, immunohistochemistry) PMID:17251066; (TS28, RT-PCR) PMID:17462874; 4 more
- Frem2: (TS23, immunohistochemistry) PMID:17251066; (TS23, RNA in situ) PMID:28705898; 6 more
- Frem3: (TS23, immunohistochemistry) PMID:17251066; (TS26, RT-PCR) PMID:20843830; 3 more
- Frg1: (TS28, northern) PMID:9166581
- Frk: (TS28, RNA in situ); (TS28, northern) PMID:7733928; 2 more
- Frmd4b: (TS28, knock-in reporter) PMID:24194600
- Frmd7: (TS27, western) PMID:19892780
- Frs2: (TS28, knock-in reporter) PMID:24194600; (TS28, western) PMID:19187780; 2 more
- Frs3: (TS28, RT-PCR) PMID:11335123
- Fry: (TS28, RT-PCR) PMID:11353515
- Frzb: (TS27, northern) PMID:9178261; (TS23, RNA in situ) PMID:21267068; 9 more
- Fscn1: (TS28, northern) PMID:7738015; (TS22, RNA in situ) PMID:15465486; 2 more
- Fst: (TS23, northern) PMID:7619733; (TS25, northern) PMID:7619733; 1 more
- Fstl1: (TS22, RNA in situ) PMID:17129766; (TS28, RT-PCR) PMID:20861081; 2 more
- Ftcd (formiminotransferase cyclodeaminase): (TS28, RT-PCR) PMID:12466854
- Fth1: (TS28, knock-in reporter) PMID:24194600
- Fto: (TS28, RT-PCR) PMID:10501967
- Fubp1: (TS24, western) PMID:9739993
- Fubp3: (TS23, RNA in situ) PMID:21267068; (TS22, RNA in situ) PMID:14681479
- Furin (furin, paired basic amino acid cleaving enzyme): (TS28, knock-in reporter) PMID:24194600; (TS28, RT-PCR) PMID:18664504
- Fus (fused in sarcoma): (TS21, RNA in situ) PMID:12950080; (TS28, western) PMID:11422378; 1 more
- Fut4: (TS28, immunohistochemistry) PMID:6113181; (TS20, immunohistochemistry) PMID:6113181
- Fxn: (TS28, northern) PMID:9241270
- Fxr1: (TS28, RT-PCR) PMID:32328638; (TS28, RT-PCR) PMID:16000371; 3 more
- Fxyd1: (TS28, northern) PMID:11410367
- Fxyd2 (FXYD domain-containing ion transport regulator 2): (TS25, RT-PCR) PMID:11526196; (TS28, RT-PCR) PMID:11526196; 4 more
- Fxyd5: (TS28, northern) PMID:9032278
- Fxyd6: (TS23, RNA in situ) PMID:28705898
- Fyn: (TS19, RT-PCR) PMID:23616926; (TS21, RT-PCR) PMID:23616926; 4 more
- Fyttd1: (TS20, RNA in situ)
- Fzd1: (TS22, RNA in situ) PMID:14681479; (TS28, knock-in reporter); 2 more
- Fzd10: (TS23, RNA in situ) PMID:21267068; (TS22, RNA in situ) PMID:14681479; 1 more
- Fzd2: (TS22, RNA in situ) PMID:14681479; (TS22, RNA in situ) PMID:17953485; 5 more
- Fzd3: (TS23, RNA in situ) PMID:21267068; (TS22, RNA in situ) PMID:14681479; 2 more
- Fzd4: (TS23, RT-PCR) PMID:24003036; (TS23, RNA in situ) PMID:21267068; 2 more
- Fzd5: (TS19, RNA in situ) PMID:30978219; (TS28, knock-in reporter) PMID:24194600
- Fzd6: (TS23, RNA in situ) PMID:21267068; (TS28, RT-PCR); 1 more
- Fzd7: (TS22, RNA in situ) PMID:14681479; (TS19, RNA in situ) PMID:30978219; 1 more
- Fzd8: (TS28, RT-PCR); (TS28, knock-in reporter)
- Fzd9: (TS28, northern) PMID:10198163; (TS24, RNA in situ) PMID:15226823
- G3bp1: (TS22, RNA in situ) PMID:14681479; (TS28, knock-in reporter) PMID:24194600
- G6pc1: (TS28, northern) PMID:9750160; (TS28, northern) PMID:9822626; 6 more
- G6pc3: (TS22, RNA in situ) PMID:14681479
- G6pdx: (TS28, RT-PCR) PMID:9169132
- Gaa: (TS28, northern) PMID:10233847
- Gab1: (TS28, western) PMID:30154213; (TS28, northern) PMID:8906793
- Gabarapl2: (TS28, knock-in reporter) PMID:24194600
- Gabbr1: (TS28, RT-PCR); (TS28, knock-in reporter)
- Gabpa: (TS28, western) PMID:1340465; (TS28, RT-PCR) PMID:12466854; 5 more
- Gabpb1: (TS28, northern) PMID:15656975; (TS28, RT-PCR) PMID:15656975
- Gabra3: (TS28, RT-PCR)
- Gabra4: (TS28, RT-PCR)
- Gabrb1: (TS22, RNA in situ) PMID:17953485; (TS22, RNA in situ) PMID:14681479
- Gabrd: (TS23, RNA in situ) PMID:21267068
- Gabrp: (TS28, RT-PCR)
- Gabrq: (TS28, RT-PCR)
- Gad1: (TS28, RNA in situ); (TS28, RT-PCR); 1 more
- Gad2: (TS28, RT-PCR) PMID:25322942
- Gadd45g: (TS22, RNA in situ) PMID:14681479
- Gal: (TS28, knock-in reporter) PMID:24194600; (TS28, RT-PCR)
- Galk1: (TS23, RNA in situ) PMID:10915771; (TS22, RNA in situ) PMID:14681479
- Galk2: (TS22, RNA in situ) PMID:14681479
- Galnt1: (TS22, RNA in situ) PMID:14681479; (TS23, RNA in situ) PMID:21267068
- Galnt13 (polypeptide N-acetylgalactosaminyltransferase 13): (TS27, RT-PCR) PMID:27629416
- Galnt17: (TS22, RNA in situ) PMID:14681479
- Galnt18: (TS22, RNA in situ) PMID:14681479
- Galnt7: (TS22, RNA in situ) PMID:14681479; (TS23, RNA in situ) PMID:21267068
- Galp: (TS28, knock-in reporter) PMID:24194600
- Gan (giant axonal neuropathy): (TS22, RNA in situ) PMID:14681479; (TS28, western) PMID:21486449
- Ganab: (TS22, RNA in situ) PMID:14681479
- Gapdh: (TS20, RT-PCR) PMID:19998061; (TS24, RT-PCR) PMID:19998061; 4 more
- Gapvd1: (TS23, RNA in situ) PMID:21267068
- Garem1: (TS23, RNA in situ) PMID:21267068
- Gars1: (TS22, RNA in situ) PMID:14681479
- Gart: (TS22, RNA in situ) PMID:14681479; (TS22, RNA in situ) PMID:12466854; 2 more
- Gas1: (TS21, immunohistochemistry) PMID:11356029; (TS20, RNA in situ) PMID:11356029; 5 more
- Gas2l1: (TS28, knock-in reporter) PMID:24194600
- Gas5: (TS22, RNA in situ) PMID:14681479; (TS26, RNA in situ)
- Gas6: (TS28, knock-in reporter) PMID:24194600; (TS23, RNA in situ)
- Gask1b: (TS22, RNA in situ) PMID:18956345
- Gata1: (TS22, RNA in situ) PMID:14681479
- Gata2: (TS21, knock-in reporter) PMID:16461905; (TS28, knock-in reporter) PMID:16461905; 6 more
- Gata3: (TS23, RT-PCR) PMID:21523854; (TS22, RNA in situ) PMID:14681479; 2 more
- Gata3un: (TS28, RT-PCR) PMID:28819115
- Gata4: (TS22, RT-PCR) PMID:15539431; (TS25, RT-PCR) PMID:15539431; 1 more
- Gata5 (GATA binding protein 5): (TS28, knock-in reporter) PMID:24194600
- Gata6: (TS28, northern) PMID:8660897; (TS22, RT-PCR) PMID:15539431; 1 more
- Gatad1: (TS28, northern) PMID:12062807
- Gatd3a (glutamine amidotransferase like class 1 domain containing 3A): (TS28, RT-PCR) PMID:12466854
- Gatm: (TS25, RT-PCR) PMID:12671064
- Gba1: (TS24, RNA in situ) PMID:11749048; (TS28, northern) PMID:11749048; 3 more
- Gbp2: (TS22, RNA in situ) PMID:14681479
- Gbp7: (TS26, RT-PCR) PMID:40247090
- Gc: (TS28, knock-in reporter) PMID:24194600
- Gcat: (TS22, RNA in situ) PMID:14681479
- Gcdh: (TS28, RT-PCR)
- Gcgr: (TS28, northern) PMID:8156917; (TS28, RT-PCR) PMID:8156917
- Gch1: (TS22, RNA in situ) PMID:14681479
- Gck: (TS28, RT-PCR); (TS22, RNA in situ) PMID:17626619
- Gclc (glutamate-cysteine ligase, catalytic subunit): (TS22, RNA in situ) PMID:14681479; (TS22, RNA in situ) PMID:11933164; 3 more
- Gclm: (TS22, RNA in situ) PMID:14681479; (TS22, RNA in situ) PMID:11933164; 1 more
- Gcm1: (TS28, knock-in reporter) PMID:12351183; (TS28, RNA in situ) PMID:12351183; 4 more
- Gcn1: (TS26, RT-PCR) PMID:32324833
- Gcnt1: (TS26, RNA in situ) PMID:32179912; (TS26, RNA in situ); 3 more
- Gcnt2 (glucosaminyl (N-acetyl) transferase 2): (TS22, RNA in situ) PMID:14681479
- Gcsam: (TS28, RT-PCR)
- Gcsh (glycine cleavage system protein H (aminomethyl carrier)): (TS22, RNA in situ) PMID:14681479; (TS26, RNA in situ)
- Gdap2: (TS28, northern) PMID:10217254
- Gdf1: (TS19, RT-PCR) PMID:15342483
- Gdf10 (growth differentiation factor 10): (TS19, RT-PCR) PMID:15342483; (TS28, knock-in reporter) PMID:24194600
- Gdf11: (TS19, RT-PCR) PMID:15342483; (TS28, knock-in reporter) PMID:24194600; 2 more
- Gdf15: (TS19, RT-PCR) PMID:15342483; (TS24, RT-PCR) PMID:10524241; 2 more
- Gdf2: (TS19, RT-PCR) PMID:15342483
- Gdf3 (growth differentiation factor 3): (TS28, northern) PMID:12787504; (TS19, RT-PCR) PMID:15342483
- Gdf5: (TS19, RT-PCR) PMID:15342483
- Gdf6: (TS19, RT-PCR) PMID:15342483
- Gdf7: (TS19, RT-PCR) PMID:15342483
- Gdf9: (TS19, RT-PCR) PMID:15342483
- Gdi1: (TS28, northern) PMID:7543319; (TS24, northern) PMID:7543319
- Gdi2: (TS22, RNA in situ) PMID:14681479; (TS28, northern) PMID:7543319; 1 more
- Gdnf: (TS26, RNA in situ) PMID:32179912; (TS28, RT-PCR) PMID:20739562; 27 more
- Gem: (TS28, RT-PCR) PMID:11483511; (TS25, RT-PCR) PMID:11483511
- Gemin2: (TS20, RT-PCR) PMID:19998061; (TS19, RT-PCR) PMID:19998061
- Gen1: (TS19, RT-PCR) PMID:32226308; (TS26, RT-PCR) PMID:32226308; 5 more
- Get1: (TS22, RNA in situ) PMID:12466854; (TS28, knock-in reporter) PMID:24194600; 1 more
- Get3: (TS23, RNA in situ) PMID:21267068
- Gfod1: (TS28, knock-in reporter) PMID:24194600
- Gfod2: (TS28, knock-in reporter) PMID:24194600; (TS28, RT-PCR) PMID:15537664
- Gfpt1: (TS28, knock-in reporter) PMID:24194600; (TS22, RNA in situ) PMID:14681479
- Gfra1: (TS28, northern) PMID:9452475; (TS21, RNA in situ); 4 more
- Gfra2: (TS21, RNA in situ) PMID:9448325; (TS28, northern) PMID:9452475
- Gfra4: (TS27, RNA in situ) PMID:10860579; (TS23, RT-PCR) PMID:22855506; 6 more
- Gga1: (TS28, RT-PCR) PMID:22291915; (TS28, knock-in reporter) PMID:24194600
- Gga2: (TS28, RT-PCR) PMID:22291915
- Gga3 (golgi associated, gamma adaptin ear containing, ARF binding protein 3): (TS28, RT-PCR) PMID:22291915
- Ggn (gametogenetin): (TS28, RT-PCR) PMID:23451117
- Ggnbp2: (TS28, RT-PCR) PMID:8842733
- Ggt1: (TS23, RNA in situ) PMID:21267068; (TS28, northern) PMID:7641802; 2 more
- Ghitm: (TS22, RNA in situ) PMID:14681479; (TS28, northern) PMID:16412389
- Ghr: (TS28, RT-PCR); (TS28, knock-in reporter) PMID:24194600; 1 more
- Ghrhr: (TS28, knock-in reporter) PMID:24194600
- Ghsr: (TS28, knock-in reporter) PMID:24194600
- Gigyf1: (TS28, northern) PMID:12771153
- Gigyf2 (GRB10 interacting GYF protein 2): (TS28, northern) PMID:12771153; (TS28, knock-in reporter) PMID:24194600
- Gimap6: (TS28, knock-in reporter) PMID:24194600
- Gimap8: (TS28, knock-in reporter) PMID:24194600
- Ginm1: (TS28, knock-in reporter) PMID:24194600
- Gins1: (TS22, RNA in situ) PMID:14681479
- Gins4: (TS28, knock-in reporter) PMID:24194600
- Gipc1: (TS28, northern) PMID:15527962; (TS28, northern) PMID:10318831; 2 more
- Gipc2: (TS27, western) PMID:10318831; (TS28, western) PMID:10318831; 1 more
- Gipc3: (TS28, RT-PCR) PMID:11836631
- Gja1: (TS27, nuclease S1) PMID:1425357; (TS27, nuclease S1) PMID:2060697; 15 more
- Gja10: (TS28, northern) PMID:10329667
- Gja3: (TS26, RNA in situ)
- Gjb1: (TS25, nuclease S1) PMID:2060697; (TS25, nuclease S1) PMID:1425357; 6 more
- Gjb2: (TS25, nuclease S1) PMID:2060697; (TS25, nuclease S1) PMID:1425357; 7 more
- Gjb3: (TS28, knock-in reporter) PMID:24194600
- Gjb4 (gap junction protein, beta 4): (TS28, knock-in reporter) PMID:24194600
- Gjc1: (TS28, knock-in reporter) PMID:24194600
- Gk: (TS28, RT-PCR) PMID:15845384; (TS23, RNA in situ); 3 more
- Gkap1: (TS28, knock-in reporter) PMID:24194600
- Gla: (TS28, RT-PCR)
- Glb1: (TS22, RNA in situ) PMID:14681479
- Gldc: (TS22, RNA in situ) PMID:14681479
- Gldn: (TS28, RT-PCR) PMID:12642876
- Glg1: (TS28, northern) PMID:20023171; (TS28, northern) PMID:9771645
- Gli1: (TS28, RT-PCR) PMID:19020777; (TS21, RT-PCR) PMID:24852369
- Gli3: (TS28, northern) PMID:1289066
- Glipr2: (TS28, RT-PCR) PMID:33222586
- Glis1: (TS24, northern) PMID:12385751; (TS28, RT-PCR) PMID:21654807; 2 more
- Glis2: (TS27, RT-PCR) PMID:33737325; (TS23, RT-PCR) PMID:33737325; 2 more
- Glis3: (TS27, RT-PCR) PMID:33737325; (TS28, northern) PMID:14500813; 3 more
- Glmn: (TS28, RNA in situ) PMID:15053987
- Glmp: (TS28, northern) PMID:11444019
- Glp1r: (TS28, RT-PCR) PMID:8156917; (TS28, knock-in reporter) PMID:24194600
- Glrp1: (TS28, RT-PCR)
- Glrx2: (TS22, RNA in situ) PMID:14681479
- Glrx3: (TS28, northern) PMID:21575136; (TS28, knock-in reporter) PMID:24194600
- Gls: (TS22, RNA in situ) PMID:14681479
- Gls2: (TS22, RNA in situ) PMID:14681479
- Glud1 (glutamate dehydrogenase 1): (TS26, RNA in situ); (TS22, RNA in situ) PMID:14681479
- Glul: (TS26, RNA in situ); (TS28, RNA in situ); 1 more
- Glyctk: (TS23, RNA in situ); (TS28, RNA in situ)
- Gm11837: (TS27, RT-PCR) PMID:29716997; (TS28, RT-PCR) PMID:29716997; 1 more
- Gm12397: (TS23, RNA in situ) PMID:28705898
- Gm12678: (TS28, RT-PCR) PMID:29716997; (TS27, RT-PCR) PMID:29716997; 1 more
- Gm12680: (TS24, RT-PCR) PMID:29716997; (TS27, RT-PCR) PMID:29716997; 1 more
- Gm12962 (predicted gene 12962): (TS24, RT-PCR) PMID:29716997; (TS27, RT-PCR) PMID:29716997; 1 more
- Gm12999: (TS24, RT-PCR) PMID:29716997; (TS27, RT-PCR) PMID:29716997; 1 more
- Gm13855: (TS24, RT-PCR) PMID:29716997; (TS28, RT-PCR) PMID:29716997; 1 more
- Gm15318: (TS27, RT-PCR) PMID:29716997; (TS24, RT-PCR) PMID:29716997; 1 more
- Gm16010: (TS24, RT-PCR) PMID:29716997; (TS28, RT-PCR) PMID:29716997; 1 more
- Gm16163: (TS27, RT-PCR) PMID:29716997; (TS24, RT-PCR) PMID:29716997; 1 more
- Gm16310: (TS28, RT-PCR) PMID:29716997; (TS24, RT-PCR) PMID:29716997; 1 more
- Gm17501: (TS27, RT-PCR) PMID:29716997; (TS24, RT-PCR) PMID:29716997; 1 more
- Gm19656: (TS28, RT-PCR) PMID:34861058
- Gm20186: (TS22, RNA in situ) PMID:14681479
- Gm20544: (TS28, RT-PCR) PMID:36134711; (TS25, RT-PCR) PMID:36134711
- Gm20634: (TS24, RT-PCR) PMID:29716997; (TS27, RT-PCR) PMID:29716997; 1 more
- Gm2a: (TS26, RNA in situ); (TS28, northern) PMID:7713516; 2 more
- Gm30263: (TS28, RT-PCR) PMID:23040067
- Gm3134: (TS23, RNA in situ)
- Gm40264 (predicted gene, 40264): (TS28, RT-PCR) PMID:28335007
- Gm41584: (TS28, RT-PCR) PMID:23040067
- Gm43190: (TS28, RT-PCR) PMID:29716997; (TS27, RT-PCR) PMID:29716997; 1 more
- Gm44934: (TS28, RT-PCR) PMID:34861058
- Gm45188: (TS28, RT-PCR) PMID:34861058
- Gm5648: (TS23, RNA in situ) PMID:21267068
- Gm773: (TS28, RT-PCR) PMID:34326397
- Gmcl1: (TS28, northern) PMID:10448096
- Gmds: (TS22, RNA in situ) PMID:14681479
- Gmfb: (TS28, northern) PMID:11435704
- Gmfg: (TS28, northern) PMID:16873721
- Gmnn: (TS28, northern) PMID:16924111
- Gmppa: (TS28, northern) PMID:24035193
- Gmppb: (TS22, RNA in situ) PMID:14681479
- Gmpr (guanosine monophosphate reductase): (TS22, RNA in situ) PMID:14681479
- Gmpr2: (TS22, RNA in situ) PMID:14681479
- Gmps: (TS22, RNA in situ) PMID:14681479
- Gna11: (TS28, knock-in reporter) PMID:24194600
- Gna13: (TS28, knock-in reporter) PMID:24194600
- Gna14: (TS26, RNA in situ); (TS23, RNA in situ)
- Gnai2: (TS22, RNA in situ) PMID:14681479; (TS24, RNA in situ) PMID:15226823
- Gnao1: (TS28, knock-in reporter) PMID:24194600; (TS28, western) PMID:10480904
- Gnas (GNAS complex locus): (TS27, RT-PCR) PMID:20427744; (TS28, RT-PCR) PMID:20427744
- Gnb1: (TS28, RT-PCR)
- Gnb1l: (TS28, RT-PCR) PMID:14614146; (TS28, northern) PMID:11350118
- Gnb4: (TS21, RNA in situ)
- Gne: (TS27, RT-PCR) PMID:23266873; (TS28, northern) PMID:10103025; 3 more
- Gng2 (guanine nucleotide binding protein (G protein), gamma 2): (TS28, RNA in situ); (TS23, RNA in situ) PMID:21386911; 2 more
- Gnmt (glycine N-methyltransferase): (TS28, RT-PCR) PMID:15939374; (TS27, RT-PCR) PMID:17937387
- Gnpat: (TS22, RNA in situ) PMID:14681479
- Gnpda1: (TS28, northern) PMID:10964516
- Gnpda2: (TS28, knock-in reporter) PMID:24194600
- Gnpnat1: (TS22, RNA in situ) PMID:14681479
- Gnptg: (TS28, RT-PCR) PMID:15716021
- Golga3: (TS28, knock-in reporter) PMID:24194600
- Golga4: (TS22, RNA in situ) PMID:14681479
- Golga5 (golgin A5): (TS28, knock-in reporter) PMID:24194600
- Golga7: (TS28, knock-in reporter) PMID:24194600
- Golm2: (TS21, RNA in situ)
- Gopc: (TS21, RNA in situ); (TS28, knock-in reporter) PMID:24194600; 1 more
- Gosr2: (TS28, knock-in reporter) PMID:24194600
- Got1: (TS22, RNA in situ) PMID:14681479
- Got2: (TS22, RNA in situ) PMID:14681479; (TS26, RNA in situ)
- Gpam: (TS22, RNA in situ) PMID:14681479
- Gpat4: (TS28, northern) PMID:16449762
- Gpc1: (TS28, northern) PMID:7657705; (TS23, RNA in situ) PMID:21267068
- Gpc3: (TS28, western) PMID:15925496; (TS28, northern) PMID:7657705; 6 more
- Gpc4: (TS23, RNA in situ) PMID:21267068; (TS28, northern) PMID:7657705; 1 more
- Gpc5: (TS24, RNA in situ) PMID:9438425
- Gpc6: (TS23, RNA in situ) PMID:28705898; (TS21, RNA in situ) PMID:10480909
- Gpd1: (TS22, RNA in situ) PMID:14681479; (TS28, RNA in situ); 2 more
- Gpd2: (TS22, RNA in situ) PMID:14681479
- Gper1: (TS23, RNA in situ)
- Gpi1 (glucose-6-phosphate isomerase 1): (TS28, RNA in situ); (TS26, RNA in situ); 2 more
- Gpld1: (TS28, knock-in reporter) PMID:24194600
- Gpm6a: (TS23, RNA in situ) PMID:21386911; (TS23, RNA in situ); 1 more
- Gpm6b: (TS21, RNA in situ)
- Gpnmb: (TS28, knock-in reporter) PMID:24194600
- Gpr137b: (TS28, knock-in reporter) PMID:24194600; (TS23, RNA in situ)
- Gpr139: (TS28, RT-PCR) PMID:16378626
- Gpr142: (TS28, knock-in reporter) PMID:24194600; (TS28, RT-PCR) PMID:16378626
- Gpr151: (TS28, northern) PMID:15111018; (TS28, RT-PCR)
- Gpr155: (TS28, RT-PCR) PMID:20537985
- Gpr156: (TS28, knock-in reporter) PMID:24194600
- Gpr161: (TS28, immunohistochemistry) PMID:41091799
- Gpr176: (TS23, RNA in situ)
- Gpr183 (G protein-coupled receptor 183): (TS21, RNA in situ)
- Gpr19: (TS28, RT-PCR)
- Gpr20: (TS28, knock-in reporter) PMID:24194600
- Gpr34: (TS28, RT-PCR) PMID:16338117
- Gpr37 (G protein-coupled receptor 37): (TS28, RT-PCR)
- Gpr6 (G protein-coupled receptor 6): (TS28, RT-PCR); (TS28, northern) PMID:14592418
- Gpr63: (TS28, knock-in reporter) PMID:24194600
- Gpr65: (TS28, RT-PCR)
- Gpr75: (TS28, RT-PCR) PMID:17001303
- Gpr83: (TS28, RT-PCR)
- Gpr84 (G protein-coupled receptor 84): (TS28, knock-in reporter) PMID:24194600
- Gpr87: (TS28, knock-in reporter) PMID:24194600
- Gpr88 (G-protein coupled receptor 88): (TS22, RNA in situ) PMID:14681479
- Gprc5a: (TS26, RNA in situ)
- Gprc5b: (TS28, knock-in reporter) PMID:24194600; (TS23, RNA in situ) PMID:19000842; 1 more
- Gprc5c: (TS28, RNA in situ); (TS26, RNA in situ); 1 more
- Gprc5d: (TS28, RT-PCR) PMID:15677768
- Gprc6a: (TS28, RT-PCR) PMID:15816861
- Gps1: (TS28, northern) PMID:15183309; (TS28, western) PMID:15183309
- Gpsm1: (TS28, knock-in reporter) PMID:24194600
- Gpsm2: (TS28, northern) PMID:12571286
- Gpsm3: (TS23, RNA in situ)
- Gpx1: (TS27, northern) PMID:8165054; (TS25, northern) PMID:8165054; 14 more
- Gpx3: (TS22, RNA in situ) PMID:14681479; (TS28, northern) PMID:9508085; 1 more
- Gpx4: (TS28, knock-in reporter) PMID:24194600; (TS28, RT-PCR) PMID:18593884; 7 more
- Gpx6: (TS28, RNA in situ); (TS22, RNA in situ) PMID:14681479; 1 more
- Gpx7: (TS22, RNA in situ) PMID:14681479
- Gpx8: (TS22, RNA in situ) PMID:14681479
- Gramd1c: (TS28, knock-in reporter) PMID:24194600
- Grap: (TS28, RT-PCR) PMID:30610177
- Grap2: (TS22, RT-PCR) PMID:21518438
- Grb10: (TS22, RNA in situ) PMID:12829789; (TS24, RT-PCR) PMID:17101788; 3 more
- Grb2: (TS28, northern) PMID:7689150; (TS28, RT-PCR)
- Grb7: (TS22, RT-PCR) PMID:9815134; (TS22, RNA in situ) PMID:9815134; 5 more
- Grcc10: (TS28, knock-in reporter) PMID:24194600
- Greb1 (gene regulated by estrogen in breast cancer protein): (TS23, RNA in situ); (TS24, RNA in situ) PMID:15226823; 1 more
- Greb1l: (TS24, RNA in situ) PMID:29100091; (TS23, RT-PCR) PMID:29100090
- Grem1: (TS19, RT-PCR) PMID:22114682; (TS20, RT-PCR) PMID:22114682; 1 more
- Grem2: (TS23, RT-PCR) PMID:22114682; (TS19, RT-PCR) PMID:22114682; 1 more
- Grhl1: (TS21, RNA in situ); (TS22, RNA in situ) PMID:16831572; 3 more
- Grhl2: (TS23, RNA in situ) PMID:16831572; (TS20, RNA in situ) PMID:16831572; 3 more
- Grhl3 (grainyhead like transcription factor 3): (TS25, RNA in situ) PMID:16831572; (TS24, RNA in situ) PMID:16831572; 1 more
- Grhpr: (TS22, RNA in situ) PMID:14681479
- Gria2: (TS28, RT-PCR)
- Gria4: (TS21, RNA in situ); (TS23, RNA in situ); 2 more
- Grid1 (glutamate receptor, ionotropic, delta 1): (TS28, RT-PCR)
- Grik2: (TS26, RNA in situ)
- Grik5: (TS28, RT-PCR); (TS28, knock-in reporter)
- Grip1: (TS26, RT-PCR) PMID:20843830
- Grk5: (TS28, knock-in reporter) PMID:24194600; (TS28, knock-in reporter); 2 more
- Grk6: (TS28, northern) PMID:10506199
- Grm3: (TS22, RNA in situ) PMID:17953485; (TS22, RNA in situ) PMID:14681479; 1 more
- Grm7: (TS28, RT-PCR)
- Grsf1: (TS28, RT-PCR) PMID:18593884
- Grtp1: (TS28, northern) PMID:11564724; (TS28, RT-PCR) PMID:11564724
- Gsdmc: (TS23, RNA in situ); (TS28, northern) PMID:17350798; 1 more
- Gsdmc2: (TS28, northern) PMID:17350798; (TS28, RNA in situ); 1 more
- Gsdmc3: (TS28, northern) PMID:17350798
- Gsdmc4: (TS23, RNA in situ); (TS28, northern) PMID:17350798; 1 more
- Gsdmd (gasdermin D): (TS20, RNA in situ) PMID:10322635; (TS23, RNA in situ) PMID:10322635
- Gsdme: (TS28, northern) PMID:8649829; (TS28, RT-PCR)
- Gsk3a: (TS25, western) PMID:23185619
- Gsk3b: (TS28, RT-PCR); (TS26, western) PMID:26582204; 5 more
- Gskip: (TS26, western) PMID:26582204; (TS27, western) PMID:26582204; 1 more
- Gsn: (TS28, RNA in situ); (TS25, western) PMID:9819354; 5 more
- Gspt2: (TS28, knock-in reporter) PMID:24194600
- Gsr: (TS26, RNA in situ)
- Gss: (TS28, RNA in situ); (TS26, RNA in situ)
- Gsta1 (glutathione S-transferase, alpha 1 (Ya)): (TS27, RNA in situ); (TS28, RNA in situ)
- Gsta3: (TS20, RNA in situ) PMID:16545622
- Gsta4: (TS28, RNA in situ); (TS26, RNA in situ); 2 more
- Gstm2: (TS26, RNA in situ); (TS22, RNA in situ) PMID:14681479; 1 more
- Gstm5: (TS22, RNA in situ) PMID:14681479
- Gstm6 (glutathione S-transferase, mu 6): (TS21, RT-PCR) PMID:19098141
- Gstm7: (TS22, RNA in situ) PMID:14681479
- Gsto1: (TS22, RNA in situ) PMID:14681479
- Gsto2: (TS22, RNA in situ) PMID:14681479
- Gstp1: (TS22, RNA in situ) PMID:14681479
- Gstt1: (TS22, RNA in situ) PMID:14681479
- Gstt2: (TS28, RT-PCR)
- Gstz1: (TS22, RNA in situ) PMID:14681479
- Gtf2a1: (TS28, RT-PCR) PMID:16412700
- Gtf2e1: (TS22, RNA in situ) PMID:14681479
- Gtf2e2: (TS28, knock-in reporter) PMID:24194600
- Gtf2f1 (general transcription factor IIF, polypeptide 1): (TS20, RNA in situ)
- Gtf2f2: (TS20, RNA in situ)
- Gtf2h2: (TS22, RNA in situ) PMID:14681479; (TS23, RNA in situ) PMID:21267068
- Gtf2i: (TS28, RT-PCR) PMID:19111598; (TS28, RT-PCR) PMID:9521869; 1 more
- Gtf2ird1: (TS27, immunohistochemistry) PMID:12971990; (TS28, immunohistochemistry) PMID:12971990; 6 more
- Gtf3c2: (TS22, RNA in situ) PMID:14681479; (TS23, RNA in situ) PMID:21267068
- Gtpbp10: (TS28, knock-in reporter) PMID:24194600
- Gtsf1l: (TS28, RT-PCR) PMID:17919994
- Gucd1: (TS23, RNA in situ) PMID:21267068
- Gucy1a1: (TS22, RNA in situ) PMID:14681479; (TS26, RNA in situ); 1 more
- Gucy1a2 (guanylate cyclase 1, soluble, alpha 2): (TS22, RNA in situ) PMID:14681479
- Gucy1b1: (TS23, RNA in situ) PMID:21267068; (TS22, RNA in situ) PMID:14681479
- Gucy2g: (TS28, RT-PCR) PMID:14713286
- Guk1: (TS22, RNA in situ) PMID:14681479
- Gulo: (TS23, RNA in situ) PMID:28705898
- Gulp1 (GULP, engulfment adaptor PTB domain containing 1): (TS21, RNA in situ); (TS23, RNA in situ)
- Gusb: (TS22, RNA in situ) PMID:14681479
- Gys1: (TS22, RNA in situ) PMID:14681479
- Gzf1: (TS28, northern) PMID:14522971; (TS28, immunohistochemistry) PMID:14522971
- H13: (TS20, RT-PCR) PMID:24063864; (TS26, RT-PCR) PMID:24063864; 6 more
- H19 (H19, imprinted maternally expressed transcript): (TS25, northern) PMID:9150484; (TS25, northern) PMID:15143173; 16 more

Identifier: EMAPA:17373
Parent terms: is a organ; part of urinary system
Child terms with annotated genes: metanephric mesenchyme (1186); primitive collecting duct (1344); renal pelvis (372); renal cortex (2616); nephrogenic interstitium (152); early nephron (1143); renal calyx (293); renal capsule (71); renal medulla (803); cap mesenchyme (1049); pretubular aggregate (84); renal vesicle (193); comma-shaped body (168); ureteric trunk (1131); nephrogenic zone (1502); s-shaped body (370); capillary loop renal corpuscle (172); renal tubule (779); developing vasculature of metanephros (23); collecting duct (1425); stage IV immature nephron (847); mature nephron (862); renal interstitium (1299); renal capillary (44); renal small blood vessel (97); metanephros epithelium (205); metanephros glomerular epithelium (2); nephron (1231); renal corpuscle (32); metanephros parietal epithelium (45); metanephros visceral epithelium (140); mesenchyme of metanephros (269); renal lymphatic (6)
